GO term: amylin receptor complex 2
Species: Homo sapiens
Database: Gene Ontology annotations
Description: A G protein-coupled receptor complex that serves as a receptor for amylin polypeptide (AMY) and consists of a calcitonin receptor (CTR/CALCR) and a receptor activity-modifying protein (RAMP) 2. Amylin receptor complex 2 (AMY2) also serves as a receptor for adrenomedullin (AM/ADM).
Identifier: GO:0150057
Synonyms: AMY2 complex
Parent terms: is a amylin receptor complex
Aspect: cellular component
Evidence codes: IDA direct assay

Genes annotated directly (1):
- CALCR (calcitonin receptor): part of, IDA PMID:22500019
